# Natural killer cell, Ovary, Ovarian Cancer

Organism: Homo sapiens
Source: CellMarker 2.0
Tissue: Ovary
Condition: Ovarian Cancer

Marker genes (2):
- B3GAT1 (beta-1,3-glucuronyltransferase 1): reported as CD57; experiment (PMID 32193378)
- NCAM1 (neural cell adhesion molecule 1): reported as CD56; experiment (PMID 31623682)

Cell Ontology: CL:0000623
Papers: Dissociation of solid tumor tissues with cold active protease for single-cell RNA-seq minimizes conserved collagenase-associated stress responses. Genome biology 2019 (PMID 31623682) | Immunogenomic profiling determines responses to combined PARP and PD-1 inhibition in ovarian cancer. Nature communications 2020 (PMID 32193378)
